# mitosis variant

Organism: Caenorhabditis elegans
Source: WormBase phenotype annotations

Any variation in the division of the eukaryotic cell nucleus to produce two daughter nuclei that contain the identical chromosome complement of their mother compared to control.

Genes whose perturbation gives this phenotype (52):
- fzr-1 (Fizzy-related protein homolog): (RNAi) WBPaper00024200
- tbb-1 (Tubulin beta chain): (RNAi) WBPaper00024200
- klp-7 (Kinesin-like protein): (RNAi) WBPaper00024200
- skp-1 (mammalian SKIP (Ski interacting protein) homolog): (RNAi) WBPaper00045565
- pph-6 (Serine/threonine-protein phosphatase 6 catalytic subunit): (RNAi) WBPaper00024200
- air-2 (Aurora/IPL1-related protein kinase 2): (RNAi) WBPaper00024200; (RNAi) WBPaper00004268
- atn-1 (Alpha-actinin, sarcomeric): (RNAi) WBPaper00024200
- klp-19 (Kinesin-like protein klp-19): (RNAi) WBPaper00024200; (RNAi) WBPaper00037073
- cls-2 (Protein CLASP-2;TOG domain-containing protein): (RNAi) WBPaper00024200
- mat-3 (Cell division cycle protein 23 homolog): (allele) WBPaper00024252
- cls-1 (Protein CLASP-1): (RNAi) WBPaper00024200
- tba-2 (Tubulin alpha-2 chain): (RNAi) WBPaper00024200
- cdk-1 (Cyclin-dependent kinase 1): (RNAi) WBPaper00024200; (RNAi) WBPaper00003554
- phg-1 (Growth arrest-specific protein 1 homolog): (RNAi) WBPaper00024200
- emb-34: (allele) WB:WBVar00145389
- F56C9.12 (ncRNA): (RNAi) WBPaper00024200
- dnc-2 (putative dynactin subunit 2): (RNAi) WBPaper00024200
- cpn-1 (Calponin-homology (CH) domain-containing protein): (RNAi) WBPaper00024200
- swsn-6 (Actin-related protein 4): (RNAi) WBPaper00024200
- gck-1 (Germinal center kinase 1;non-specific serine/threonine protein kinase): (RNAi) WBPaper00024200
- emb-15: (allele) WB:WBVar00145357
- tbb-4 (Tubulin beta-4 chain): (RNAi) WBPaper00024200
- Y71G12B.27 (Cyclin-dependent kinases regulatory subunit): (RNAi) WBPaper00024200
- pam-1 (Puromycin-sensitive aminopeptidase): (allele) WBPaper00066637
- cdk-4 (Cyclin-dependent kinase 4 homolog): (RNAi) WBPaper00024200
- cul-1 (Cullin-1): (RNAi) WBPaper00024200
- lmn-1 (Lamin-1): (RNAi) WBPaper00024200
- cls-3 (Protein CLASP-3): (RNAi) WBPaper00024200
- C33D9.13 (uncharacterized protein): (RNAi) WBPaper00024200
- ecps-1 (Proteasome component Ecm29 N-terminal domain-containing protein): (RNAi) WBPaper00024200
- cki-2 (Cyclin-dependent kinase inhibitor domain-containing protein): (RNAi) WBPaper00024200
- paa-1 (putative serine/threonine-protein phosphatase PP2A regulatory subunit): (RNAi) WBPaper00024200
- goa-1 (Guanine nucleotide-binding protein G(o) subunit alpha): (RNAi) WBPaper00024200
- klp-3 (Kinesin-like protein;Kinesin-like protein klp-3): (RNAi) WBPaper00024200
- gsp-2 (Serine/threonine-protein phosphatase PP1-beta): (RNAi) WBPaper00024200
- tor-2 (Torsin): (RNAi) WBPaper00024200
- plk-1 (Serine/threonine-protein kinase plk-1): (RNAi) WBPaper00024200
- cdc-48.3 (ATPase family protein 2 homolog): (RNAi) WBPaper00032264
- air-1 (Aurora kinase): (RNAi) WBPaper00004268
- dnc-1 (Dynactin subunit 1;Dynein associated protein domain-containing protein): (RNAi) WBPaper00024200
- C33G8.2 (Cylicin-2): (RNAi) WBPaper00024200
- cks-1 (Cyclin-dependent kinases regulatory subunit): (RNAi) WBPaper00004803
- mei-1 (Meiotic spindle formation protein mei-1): (allele) WB:WBVar00054417
- klp-12 (Kinesin-like protein klp-12): (RNAi) WBPaper00024200
- unc-59 (Septin): (RNAi) WBPaper00024200
- unc-43 (Calcium/calmodulin-dependent protein kinase II association-domain domain-containing protein;Calcium/calmodulin-dependent protein kinase type II): (RNAi) WBPaper00024200
- bub-3 (Mitotic checkpoint protein bub-3): (RNAi) WBPaper00024200
- rig-4 (Protein sidekick homolog): (RNAi) WBPaper00024200
- emb-21: (allele) WB:WBVar00145369
- emb-27 (Cell division cycle protein 16 homolog): (RNAi) WBPaper00024200
- tbg-1 (Tubulin gamma chain): (RNAi) WBPaper00024200; (RNAi) WBPaper00004452
- spc-1 (Spectrin alpha chain): (RNAi) WBPaper00024200

Further genes annotated to more specific terms (67):
- Y23H5A.12
- his-64 (Histone H4)
- his-13 (Histone H3)
- kle-2 (Condensin-2 complex subunit kle-2)
- npp-10 (Nuclear pore complex protein Nup98)
- knl-1 (Outer kinetochore KNL1 complex subunit knl-1)
- pid-3 (Protein pid-3)
- his-16 (Histone H2A)
- elc-1 (Elongin-C)
- capg-2 (CAP-G condensin subunit)
- ego-1 (RNA-directed RNA polymerase)
- erh-2 (Enhancer of rudimentary homolog 2)
- enpl-1 (Endoplasmin homolog)
- npp-5 (Nuclear pore complex protein 5)
- capg-1 (Condensin complex subunit capg-1)
- cdl-1 (Histone RNA hairpin-binding protein)
- Y69A2AR.t2 (tRNA-Glu)
- his-44 (Histone H2B 1)
- gmn-1 (Geminin homolog)
- car-1 (Protein LSM14 homolog car-1)
- him-4 (EGF-like domain-containing protein;Ig-like domain-containing protein)
- M106.6 (ncRNA)
- sgo-1 (Shugoshin)
- his-11 (Histone H2B 1)
- smc-4 (Structural maintenance of chromosomes protein 4)
- Y43F4B.12 (ncRNA)
- tofu-6 (Embryonic developmental protein tofu-6)
- mdf-2 (HORMA domain-containing protein;Mitotic spindle assembly checkpoint protein MAD2A)
- his-25 (Histone H3)
- dpy-28 (Condensin complex subunit 1)
- ekl-1 (Tudor domain-containing protein)
- gid-7 (CTLH domain-containing protein;WD_REPEATS_REGION domain-containing protein)
- his-12 (Histone H2A)
- hcp-6 (Condensin-2 complex subunit hcp-6)
- tat-5 (Phospholipid-transporting ATPase;putative phospholipid-transporting ATPase tat-5)
- his-43 (Histone H2A)
- sur-6 (Serine/threonine-protein phosphatase 2A regulatory subunit sur-6)
- 21ur-12960 (ncRNA)
- sep-1 (Separin homolog sep-1)
- csr-1 (Piwi domain-containing protein)
- dpy-26 (Condensin complex subunit dpy-26)
- hcp-1 (HoloCentric chromosome binding Protein)
- his-42 (Histone H3)
- cin-4 (DNA topoisomerase-like protein cin-4)
- drh-3 (Helicase ATP-binding domain-containing protein)
- Y65B4A.4 (uncharacterized protein)
- VM106R.1 (BTB domain-containing protein)
- rbx-1 (RING-box protein 1)
- Y43F4B.11 (ncRNA)
- his-46 (Histone H4)
- tlk-1 (Protein kinase domain-containing protein;Serine/threonine-protein kinase tousled-like 1)
- mbk-2 (Dual specificity tyrosine-phosphorylation-regulated kinase mbk-2)
- san-1 (BUB1 N-terminal domain-containing protein)
- tost-1 (Protein tost-1)
- his-15 (Histone H2B 1)
- hcp-2 (HoloCentric chromosome binding Protein)
- mdf-1 (uncharacterized protein)
- chk-1 (Serine/threonine-protein kinase chk-1)
- his-56 (Histone H4)
- atg-7 (Ubiquitin-like modifier-activating enzyme ATG7)
- rack-1 (Small ribosomal subunit protein RACK1)
- mix-1 (Mitotic chromosome and X-chromosome-associated protein mix-1)
- icp-1 (Inner centromere protein ARK-binding domain-containing protein)
- ify-1 (Securin-like protein)
- elb-1 (Ubiquitin-like domain-containing protein)
- bir-1 (Chromosomal passenger complex protein bir-1)
- his-9 (Histone H3)

Identifier: WBPhenotype:0001743
Parent terms: is a cell division variant
Child terms with annotated genes: mitotic chromosome segregation variant (73); mitotic chromatin remodeling variant (1); multipolar mitotic spindle (1)
